Organism: Mus musculus
Source: MSigDB 2026.2.Mm, Mammalian Phenotype Ontology

Members (7):
Auts2, Basp1, Chrne, Gas7, Ky, Mir206, Scyl1

Set: MP_ABNORMAL_COLLATERAL_SPROUTING
aberrant response of a neuron to form new neuritic processes (sprouts) that emerge from the nerve fibers or terminal arborizations in response to nerve injury (such as section or denervation), application of neurotoxin, or target tissue atrophy (usually due to disease)
Exact source: MP:0010726
